Organism: Homo sapiens
Source: Harmonizome dataset GWASdb SNP-Disease Associations
Set type: disease
Association: gene-disease associations by manual GWAS curation
Measurement: genetic association by data aggregation from genome-wide association and other genetic association studies

Genes (17):
EPHA5, XKR4, PITPNA, FGD4, LIMK2, TRIO, CACNB2, GLIS3, PALLD, PTPRT, SGCG, SPIDR, ERBB4, SLCO1B1, MISP, PRKN, EPHA6

Gene set: peripheral neuropathy
A neuropathy that is located_in nerves of the peripheral nervous system. (Human Disease Ontology, DOID_0060053)
Link: http://jjwanglab.org/gwasdb/gwasdb2/gwasdb2/go_trait/DOID:0060053
